GO term: glycosylation-dependent protein binding
Species: Drosophila melanogaster
Database: Gene Ontology annotations
Description: Binding to a protein upon glycosylation of the target protein.
Identifier: GO:0140032
Parent terms: is a modification-dependent protein binding
Aspect: molecular function
Evidence codes: IDA direct assay; IPI physical interaction

Genes annotated directly (3):
- CG5335 (uncharacterized protein): enables, IDA (has input drpr) PMID:39191750
- galectin (galectin): enables, IDA (has input drpr) PMID:39191750
- nord (nord): enables, IPI with dally (part of negative regulation of BMP signaling pathway) PMID:35609633
